Relations of Homo sapiens LUZP1 in MSigDB transcription factor motif sets, through Pathway Commons

LUZP1 has its expression controlled by AR; ATP12A; CBFA2T2; CBFA2T3; CEBPA; CEBPB; GFI1; HNF4A; HSF1; MECOM; PAX2; RUNX1.